# ruffle (GO:0001726)

Organism: Mus musculus
Source: miEAA, GO Annotations indirect mature

microRNAs (123):
mmu-let-7a-5p, mmu-let-7b-5p, mmu-let-7c-5p, mmu-let-7d-5p, mmu-let-7e-5p, mmu-let-7f-5p, mmu-let-7g-5p, mmu-let-7i-5p, mmu-miR-107-3p, mmu-miR-10a-5p, mmu-miR-10b-5p, mmu-miR-1187, mmu-miR-1192, mmu-miR-1198-5p, mmu-miR-1199-5p, mmu-miR-124-3p, mmu-miR-126a-5p, mmu-miR-129-1-3p, mmu-miR-129-2-3p, mmu-miR-129-5p, mmu-miR-1306-5p, mmu-miR-130a-3p, mmu-miR-130b-3p, mmu-miR-136-5p, mmu-miR-138-5p,
mmu-miR-139-5p, mmu-miR-142a-3p, mmu-miR-145a-5p, mmu-miR-148a-3p, mmu-miR-149-5p, mmu-miR-151-5p, mmu-miR-15a-5p, mmu-miR-17-5p, mmu-miR-181a-5p, mmu-miR-185-5p, mmu-miR-1894-5p, mmu-miR-1896, mmu-miR-190a-5p, mmu-miR-1912-3p, mmu-miR-1943-5p, mmu-miR-1953, mmu-miR-195a-5p, mmu-miR-1961, mmu-miR-19b-3p, mmu-miR-1a-3p, mmu-miR-202-3p, mmu-miR-223-3p, mmu-miR-24-3p, mmu-miR-26a-5p, mmu-miR-297a-5p,
mmu-miR-298-5p, mmu-miR-29a-3p, mmu-miR-29b-1-5p, mmu-miR-301a-3p, mmu-miR-301b-3p, mmu-miR-3064-5p, mmu-miR-3071-5p, mmu-miR-3072-3p, mmu-miR-3075-5p, mmu-miR-3079-5p, mmu-miR-3082-5p, mmu-miR-3085-3p, mmu-miR-30e-5p, mmu-miR-31-5p, mmu-miR-3102-5p, mmu-miR-3105-3p, mmu-miR-324-3p, mmu-miR-325-3p, mmu-miR-329-3p, mmu-miR-335-3p, mmu-miR-338-3p, mmu-miR-339-5p, mmu-miR-340-5p, mmu-miR-344d-3p, mmu-miR-344e-3p,
mmu-miR-3473a, mmu-miR-3473c, mmu-miR-3475-3p, mmu-miR-34b-5p, mmu-miR-362-3p, mmu-miR-362-5p, mmu-miR-3962, mmu-miR-3967, mmu-miR-410-3p, mmu-miR-425-5p, mmu-miR-431-5p, mmu-miR-466a-5p, mmu-miR-466d-5p, mmu-miR-466e-5p, mmu-miR-466f-3p, mmu-miR-466i-3p, mmu-miR-466i-5p, mmu-miR-466k, mmu-miR-466l-5p, mmu-miR-466n-5p, mmu-miR-466p-5p, mmu-miR-467f, mmu-miR-494-3p, mmu-miR-495-3p, mmu-miR-5101,
mmu-miR-511-3p, mmu-miR-5114, mmu-miR-5121, mmu-miR-5133, mmu-miR-5135, mmu-miR-541-5p, mmu-miR-665-3p, mmu-miR-669d-5p, mmu-miR-669e-5p, mmu-miR-669f-3p, mmu-miR-669n, mmu-miR-673-3p, mmu-miR-679-5p, mmu-miR-706, mmu-miR-709, mmu-miR-721, mmu-miR-741-3p, mmu-miR-758-3p, mmu-miR-760-3p, mmu-miR-7b-5p, mmu-miR-882, mmu-miR-9-5p, mmu-miR-98-5p
